Organism: Bos taurus
Source: Gene Ontology annotations
Aspect: biological process
Evidence codes: IBA biological aspect of ancestor; IEA electronic annotation; ISS sequence or structural similarity

Genes annotated directly (1):
- TMEM35A (transmembrane protein 35A): involved in, ISS; IBA; IEA

Genes annotated directly: involved in, IEA (4):
STX3, MAP1A, AKT1, CACHD1

GO term: positive regulation of protein localization to cell surface
Any process that activates or increases the frequency, rate or extent of protein localization to the cell surface.
Identifier: GO:2000010
Synonyms: positive regulation of protein localisation at cell surface; positive regulation of protein localization at cell surface
Parent terms: is a positive regulation of protein localization; is a regulation of protein localization to cell surface
Regulates: positively regulates protein localization to cell surface
